STRIP2 (Homo sapiens): relations recorded in curated interaction databases

STRIP2 interacts with APP (BioGRID) [PMID 21832049]; CTTNBP2 (IntAct/BioGRID) [PMID 18782753]; CTTNBP2NL (IntAct/BioGRID) [PMID 18782753, 33961781]; CYTH2 (BioGRID) [PMID 33961781]; DYNLL1 (BioGRID) [PMID 33961781, 35271311]; DYNLL2 (BioGRID) [PMID 33961781]; FAM136A (BioGRID) [PMID 33961781]; FGFR1OP2 (IntAct/BioGRID) [PMID 26496610, 33961781]; FILIP1 (BioGRID) [PMID 33961781]; GOLGA2 (BioGRID) [PMID 33961781, 34079125]; ITCH (IntAct) [PMID 37219487]; MAP4K4 (BioGRID) [PMID 32640226]; MOB4 (IntAct/BioGRID) [PMID 18782753, 19156129, 33961781, 37536630]; MON1B (BioGRID) [PMID 33961781]; NEK4 (IntAct/BioGRID) [PMID 25798074]; PDCD10 (BioGRID) [PMID 33961781]; POTEF (BioGRID) [PMID 33961781]; PPP2CA (IntAct/DIP/BioGRID) [PMID 25531779, 26496610]; PPP2CB (IntAct/DIP/BioGRID) [PMID 25531779, 26186194, 26496610, 28514442, 33961781]; PPP2R1A (IntAct/BioGRID) [PMID 28330616, 33961781]; PRDM14 (IntAct/BioGRID) [PMID 28514442, 33961781]; SIKE1 (IntAct/BioGRID) [PMID 18782753, 26496610, 33961781]; SLMAP (IntAct/BioGRID) [PMID 24366813, 33961781]; STK24 (IntAct/DIP/BioGRID) [PMID 18782753, 23455922, 25531779, 32707033]; STK25 (IntAct/BioGRID) [PMID 18782753, 23455922, 32707033].
STRIP2 interacts with STK26 (IntAct/BioGRID) [PMID 18782753, 23455922, 32707033, 33961781, 35271311]; STRIP1 (IntAct/BioGRID) [PMID 18782753, 33961781]; STRN (IntAct/BioGRID) [PMID 18782753, 24366813, 26496610, 33961781]; STRN3 (IntAct/BioGRID) [PMID 18782753, 24366813, 26496610, 33961781, 35271311]; STRN4 (BioGRID) [PMID 33961781]; SUPT5H (BioGRID) [PMID 33961781]; TRAF3IP3 (IntAct/BioGRID) [PMID 18782753, 28514442, 33961781]; ZRANB1 (IntAct/BioGRID) [PMID 19615732, 33853758].